Gene set: HP_IMMOTILE_SPERM
Species: Homo sapiens
Database: MSigDB 2026.2.Hs, Human Phenotype Ontology
Description: Immotile sperm. A lack of mobility of ejaculated sperm. [https://orcid.org/0000-0002-0736-9199]
Exact source: HP:0012208

Members (17):
CATSPER1, DZIP1, SPINK2, DNAAF5, NUP210L, GAS2L2, STRC, CFAP206, RSPH9, CCDC40, DNAJB13, IFT74, CATSPER2, CFAP65, CDC14A, CFAP70, CCDC39
